Organism: Macaca mulatta
Source: Gene Ontology annotations
Aspect: biological process
Evidence codes: IBA biological aspect of ancestor; IEA electronic annotation

Genes annotated directly (4):
- NLGN4X (neuroligin 4 X-linked): involved in, IEA
- LRRK2 (leucine rich repeat kinase 2): involved in, IEA
- TMEM25 (transmembrane protein 25): involved in, IEA; IBA
- CBLN1 (cerebellin 1 precursor): involved in, IEA

GO term: negative regulation of excitatory postsynaptic potential
Any process that prevents the establishment or decreases the extent of the excitatory postsynaptic potential (EPSP) which is a temporary increase in postsynaptic potential due to the flow of positively charged ions into the postsynaptic cell. The flow of ions that causes an EPSP is an excitatory postsynaptic current (EPSC) and makes it easier for the neuron to fire an action potential.
Identifier: GO:0090394
Synonyms: negative regulation of excitatory post-synaptic membrane potential; reduction of excitatory postsynaptic membrane potential
Parent terms: is a negative regulation of biological process; is a modulation of excitatory postsynaptic potential
Regulates: negatively regulates excitatory postsynaptic potential
